Organism: Caenorhabditis elegans
Source: Alliance of Genome Resources curated wild-type expression

Genes expressed here (3):
- flp-22 (SPSAKWMRF-amide 3): (Nematoda Life Stage, in situ reporter) PMID:15236235
- tph-1 (Biopterin-dependent aromatic amino acid hydroxylase family profile domain-containing protein): (Nematoda Life Stage, immunohistochemistry) PMID:10928216; (Nematoda Life Stage, in situ reporter) PMID:10676966
- ntc-1 (Nematocin): (Nematoda Life Stage, in situ reporter) PMID:23112335

Further genes annotated to more specific terms (11):
- bnc-1 (Basonuclin zinc finger protein homolog)
- pdf-1 (Pigment dispersing factor homolog pdf-1)
- bas-1 (Aromatic-L-amino-acid decarboxylase)
- unc-55 (Nuclear hormone receptor unc-55)
- flp-3 (TPLGTMRF-amide)
- flp-12 (FMRF-Like Peptide)
- srj-21 (Serpentine Receptor, class J)
- flp-8 (FMRF-Like Peptide)
- srj-22 (Serpentine Receptor, class J)
- pag-3 (Zinc finger protein GFI1 homolog pag-3)
- lin-29 (C2H2-type domain-containing protein;Zinc finger transcription factor lin-29)

Structure: CP neuron
Neuron class of nine male-specific neurons with cell body in ventral cord and preanal ganglion
Identifier: WBbt:0005310
Parent terms: is a ventral cord neuron; is a motor neuron; is a male-specific anatomical entity
Child terms with annotated genes: CP9 (6); CP8 (3); CP7 (3); CP6 (4); CP5 (4); CP4 (1); CP3 (1); CP2 (1); CP1 (1); CP0 (2)
